# GOBP_PHENOL_CONTAINING_COMPOUND_BIOSYNTHETIC_PROCESS

Organism: Mus musculus
Source: MSigDB 2026.2.Mm, GO biological process

phenol-containing compound biosynthetic process

Members (52):
Myo5a, Gipc1, a, Tyrp1, Slc6a3, Kl, Pnmt, Epas1, Tph2, Tyr, Gpr37, Agtr1a, Slc45a2, Slc24a5, Park7, Dao, Hand2, Cdh3, Gch1, Mc1r, Gata3, Trpc1, Zeb2, Mfsd12, Pomc,
Pmel, Slc7a11, Cyp2d22, Oca2, Nt5dc2, Tgfb2, Dbh, Atp7a, Vps35, Rab38, Cyp2d26, Opn3, Fev, Snca, Tph1, Rapgef2, Ddc, Insm1, Crhr2, Ctns, Th, Appl1, Nr4a2, Dct, Wnt5a,
Cited1, Agtr2

Exact source: GO:0046189
